T cell lineage commitment (GO:0002360)
Mus musculus, miEAA, GO Annotations indirect mature

microRNAs (26):
- mmu-miR-1187
- mmu-miR-138-5p
- mmu-miR-15a-5p
- mmu-miR-16-5p
- mmu-miR-181a-5p
- mmu-miR-1839-5p
- mmu-miR-1904
- mmu-miR-195a-5p
- mmu-miR-204-5p
- mmu-miR-210-3p
- mmu-miR-3098-3p
- mmu-miR-3105-3p
- mmu-miR-324-3p
- mmu-miR-340-5p
- mmu-miR-34a-5p
- mmu-miR-429-3p
- mmu-miR-449a-5p
- mmu-miR-466a-5p
- mmu-miR-466d-5p
- mmu-miR-466e-5p
- mmu-miR-466i-5p
- mmu-miR-466k
- mmu-miR-466l-5p
- mmu-miR-466p-5p
- mmu-miR-497a-5p
- mmu-miR-503-5p
